# Ocular flutter

Organism: Homo sapiens
Source: Human Phenotype Ontology gene annotations

Ocular flutter is an abnormal eye movement consisting of repetitive, irregular, involuntary bursts of horizontal saccades without an intersaccadic interval. It is generally superimposed on normal oculomotor behavior and its occurrence may be favored by various events, such as blinks, the triggering of normal saccades or optokinetic stimulation.

Genes with this phenotype in their diseases (10):
- ATP1A2 (ATPase Na+/K+ transporting subunit alpha 2): Alternating hemiplegia of childhood (ORPHA:2131, occasional)
- ATP1A3 (ATPase Na+/K+ transporting subunit alpha 3): Alternating hemiplegia of childhood (ORPHA:2131, occasional)
- CACNA1A (calcium voltage-gated channel subunit alpha1 A): Alternating hemiplegia of childhood (ORPHA:2131, occasional)
- MT-TL2 (mitochondrially encoded tRNA leucine 2 (CUN)): Alternating hemiplegia of childhood (ORPHA:2131, occasional)
- RHOBTB2 (Rho related BTB domain containing 2): Alternating hemiplegia of childhood (ORPHA:2131, occasional)
- SCN2A (sodium voltage-gated channel alpha subunit 2): Alternating hemiplegia of childhood (ORPHA:2131, occasional)
- SLC1A3 (solute carrier family 1 member 3): Alternating hemiplegia of childhood (ORPHA:2131, occasional)
- SLC2A1 (solute carrier family 2 member 1): Alternating hemiplegia of childhood (ORPHA:2131, occasional)
- SLC35A2 (solute carrier family 35 member A2): SLC35A2-congenital disorder of glycosylation (OMIM:300896)
- SLC6A3 (solute carrier family 6 member 3): classic dopamine transporter deficiency syndrome (OMIM:613135, 8/11)

Identifier: HP:0031931
Parent terms: is a Abnormal involuntary eye movements; is a Saccadic oscillation
